# positive regulation of mitotic nuclear division

Organism: Caenorhabditis elegans
Source: Gene Ontology annotations
Aspect: biological process
Evidence codes: EXP inferred from experiment; IMP mutant phenotype

Any process that activates or increases the frequency, rate or extent of mitosis.

Genes annotated directly (3):
- gld-2 (Poly(A) RNA polymerase gld-2;polynucleotide adenylyltransferase): involved in, EXP PMID:15454534
- gld-3 (Defective in germ line development protein 3): involved in, EXP PMID:15454534
- prg-1 (Piwi-like protein 1): involved in, IMP PMID:9851978

Complexes and other annotated entities (1):
- GLD-2-GLD-3 complex: involved in, EXP PMID:15454534

Further genes annotated to more specific terms (7):
- apc-11 (Anaphase-promoting complex subunit 11)
- cyb-3 (G2/mitotic-specific cyclin-B3)
- emb-27 (Cell division cycle protein 16 homolog)
- gfi-3 (Protein gfi-3)
- knl-1 (Outer kinetochore KNL1 complex subunit knl-1)
- mat-3 (Cell division cycle protein 23 homolog)
- such-1 (Suppressor of spindle checkpoint defect 1)

Identifier: GO:0045840
Synonyms: positive regulation of mitosis; up regulation of mitosis; up-regulation of mitosis; upregulation of mitosis
Parent terms: is a regulation of mitotic nuclear division; is a positive regulation of nuclear division; is a positive regulation of cell cycle process
Regulates: positively regulates mitotic nuclear division
Child terms with annotated genes: positive regulation of mitotic metaphase/anaphase transition (7)
